# NR1H2 (nuclear receptor subfamily 1 group H member 2)

Organism: Homo sapiens
Source: ChEA3 tissue library, lymphatic
Content: genes co-expressed with the factor in samples of this tissue

Co-expressed genes (300):
TSSC4, APH1A, SCRN2, COQ8B, NDUFA11, MCRIP1, FBXL15, RNH1, ZNF524, SERTAD3, DGCR6L, CENPT, PEX16, DNPEP, HS1BP3, STX10, NDUFB8, ATF4, VPS28, SSH3, CDC37, ERCC1, ATG4B, ARF5, FAHD2CP,
CIAO2B, THAP7, REX1BD, SURF1, EGLN2, DUS3L, NDUFA13, BRMS1, SLC39A13, TMCO4, MRPL28, NDUFB7, MICOS13, VAMP5, LAMTOR1, POLR2E, FLYWCH2, WDR45, FLOT1, SF3B5, MOB2, MRPL43, FBXW5, MVB12A, CIB1,
MAP1LC3A, DPP7, HAX1, ATRAID, NDUFB10, NFKBIL1, RFNG, EIF3G, ADCK5, POLL, BAD, PEF1, ANAPC2, RABGGTA, MED29, NDUFV1, SIRT3, CCS, METTL26, PRADC1, MRPL34, BCAP31, MRPS26, SELENOW, DRG2,
SSNA1, BABAM1, ARRDC1, NDUFS3, FO538757.1, ARFGAP2, GPS1, CTU2, COX4I1, PIN1, PUF60, ABHD14A, NME3, RBM42, FASTK, MVD, DNASE2, ZFPL1, TMUB1, TRIM3, ANKRD35, MPND, EDF1, RER1, TAGLN2,
MCRS1, CISD3, IFT43, YJU2B, NPEPL1, GPR108, ARFRP1, SPRYD3, SLC35H1, MLF2, FAU, LMF2, TELO2, LRRC14, RP11-408P14.1, IKBKG, POLR2I, CHMP1A, C16orf86, VKORC1, SCAND1, ALKBH7, JTB, TMED9, ATP5PO,
LIN37, VMA22, UCKL1, CRELD1, ZFTRAF1, TCF25, C3orf18, MRPL38, EMD, DHPS, MAN2C1, BBLN, ARFGAP1, TMEM205, ZNF668, TMEM129, CTDSP1, TBL3, NUCB1, SLC25A28, RILP, STING1, SSR2, PHPT1, ITGB1BP1,
AURKAIP1, UBAC1, NAXD, TRAPPC6A, PSMB4, WDR83OS, PMF1, TMEM222, DPM3, STX5, APBB3, TUBG2, GTF2H4, ATP5MC2, FKBPL, SUPT5H, POLR2C, FAM174A, AC093838.4, QTRT1, MPC1, B3GAT3, SUCLG1, RASSF7, CHMP2A,
BDH2, CYTH2, COX14, LAMTOR4, AIP, ITPA, NDUFS5, RNASEH2C, DELE1, HINT2, TIMM17B, CNPPD1, TBCB, SNAPIN, NAPA, COX6A1, BTBD6, DOHH, SIRT2, PNKP, NDUFB11, SMIM19, RAB24, PREB, IGSF8,
SARS2, SHARPIN, KRTCAP2, RHOT2, MARCHF2, INPP5K, RIC8A, GSDMD, MRPL55, MIGA2, OAZ1, TSPO, COX5B, RAB11B, CCDC107, IER2, NUDT16L1, FPGS, SPSB3, MT-CO3, MRPL12, TMEM120A, MAF1, TNFRSF14, CYB5R1,
TUSC2, LIN7B, VPS16, ARSA, COMMD5, IDH3B, ROMO1, HCFC1R1, UBL5, BCS1L, RPL29, COQ8A, GABARAPL2, NTMT1, NELFE, GFUS, NENF, AP5Z1, LYPLA2, PCED1A, SSU72, SSBP4, PLD2, PEBP1, ZNHIT2,
STK16, PRKCSH, AMDHD2, SLC75A1, PCBP4, ETHE1, MRPL2, RPS19BP1, SHFL, PARL, SIGIRR, NAXE, DVL1, TNFSF12, TMEM230, CCDC116, ATP5ME, EIF3K, MIF, IDH3G, MRPL54, BNIP1, SLC25A11, DCTN3, TBCC,
NAA38, WDR18, PTPA, NPDC1, NCKIPSD, MTMR9LP, ELP5, NAGLU, PIH1D1, RANGRF, EMC3, FAAP100, INTS11, MAP2K2, MZT2B, ASPRV1, IGHMBP2, ACOT2, TMEM150A, MYL5, SSR4, ZNF837, ARL2, TPGS1, IFI27L2
